Cell type: Lymphocyte, Lung, Non-small cell lung cancer
Species: Homo sapiens
Database: CellMarker 2.0
Cell Ontology: CL:0000542
Papers: Infiltration of NK and plasma cells is associated with a distinct immune subset in non-small cell lung cancer. The Journal of pathology 2021 (PMID 34339045)
Tissue: Lung
Condition: Non-small cell lung cancer

Marker genes (6):
- CD3: experiment (PMID 34339045)
- CD4 (CD4 molecule): experiment (PMID 34339045)
- CD45RO: experiment (PMID 34339045)
- CD8A (CD8 subunit alpha): reported as CD8; experiment (PMID 34339045)
- FOXP3 (forkhead box P3): experiment (PMID 34339045)
- MS4A1 (membrane spanning 4-domains A1): reported as CD20; experiment (PMID 34339045)
